Organism: Homo sapiens
Source: LncTarD

Positively regulated targets (1):
- S100A11 (S100 calcium binding protein A11): Kidney clear cell carcinoma, cell invasion(+); PMID 31442606

Targets, other relation (1):
- STAT3 (signal transducer and activator of transcription 3): Kidney clear cell carcinoma, interact with protein, cell invasion(+); PMID 31442606

Regulator (lncRNA or gene): LINC00997 (long independently transcribed non-coding RNA 997)
